# N-acylsphingosine galactosyltransferase activity

Organism: Danio rerio
Source: Gene Ontology annotations
Aspect: molecular function
Evidence codes: IEA electronic annotation

Catalysis of the reaction: N-acylsphing-4-enine + UDP-alpha-D-galactose = a beta-D-galactosyl-(1<->1')-N-acylsphing-4-enine + H+ + UDP.

Genes annotated directly (1):
- ugt8 (UDP glycosyltransferase 8): enables, IEA

Identifier: GO:0003851
Synonyms: 2-hydroxyacylsphingosine 1-beta-galactosyltransferase activity
Parent terms: is a UDP-galactosyltransferase activity
